Organism: Homo sapiens
Source: DGIdb

Targets (24):
- TSHR (thyroid stimulating hormone receptor): DTC
- RAD52 (RAD52 DNA repair protein): DTC
- NPSR1 (neuropeptide S receptor 1): DTC
- CASP6 (caspase 6): DTC
- PPARG (peroxisome proliferator activated receptor gamma): DTC
- BLM (BLM RecQ like helicase): DTC
- THRB (thyroid hormone receptor beta): DTC
- NFE2L2 (NFE2 like bZIP transcription factor 2): DTC
- APAF1 (apoptotic peptidase activating factor 1): DTC
- NCOA2 (nuclear receptor coactivator 2): DTC
- TDP1 (tyrosyl-DNA phosphodiesterase 1): DTC
- NCOA1 (nuclear receptor coactivator 1): DTC
- IDH1 (isocitrate dehydrogenase (NADP(+)) 1): DTC
- FEN1 (flap structure-specific endonuclease 1): DTC
- RECQL (RecQ like helicase): DTC
- ATAD5 (ATPase family AAA domain containing 5): DTC
- AR (androgen receptor): DTC
- BAZ2B (bromodomain adjacent to zinc finger domain 2B): DTC
- FGB (fibrinogen beta chain): DTC
- MAPT (microtubule associated protein tau): DTC
- POLB (DNA polymerase beta): DTC
- NCOA3 (nuclear receptor coactivator 3): DTC
- SMAD3 (SMAD family member 3): DTC
- ATM (ATM serine/threonine kinase): DTC

Compound: METHYLTHIONINIUM CHLORIDE
